Organism: Rattus norvegicus
Source: Gene Ontology annotations
Aspect: biological process
Evidence codes: IBA biological aspect of ancestor; IDA direct assay; IEA electronic annotation; IMP mutant phenotype; ISO sequence orthology; ISS sequence or structural similarity

Genes annotated directly (6):
- Cdh2 (cadherin 2): involved in, ISS; ISO
- Nlgn1 (neuroligin 1): involved in, IMP PMID:19628693; IDA (occurs in presynaptic active zone; occurs in neuron; occurs in dendrite) PMID:20534458; ISS; ISO
- Syn1 (synapsin I): involved in, IBA
- Syndig1 (synapse differentiation inducing 1): involved in, IDA PMID:20152115; IBA
- Syn2 (synapsin II): involved in, IBA; ISO
- Syn3 (synapsin III): involved in, IBA; IEA; ISO

Genes annotated directly: involved in, ISO (7):
Bsn Ctbp1 Ctnnb1 Nrxn1 Pclo Rab3a Scrib

GO term: synaptic vesicle clustering
The process that results in grouping synaptic vesicles in presynaptic structures.
Identifier: GO:0097091
Parent terms: is a synaptic vesicle localization; part of synaptic vesicle cycle
